# regulation of locomotion (GO:0040012)

Organism: Homo sapiens
Source: miEAA, GO Annotations indirect mature

microRNAs (7):
- hsa-miR-122-5p
- hsa-miR-127-5p
- hsa-miR-205-5p
- hsa-miR-335-5p
- hsa-miR-582-3p
- hsa-miR-582-5p
- hsa-miR-877-5p
